# endocardial cushion morphogenesis

Organism: Homo sapiens
Source: miEAA, miRPathDB GO Biological process mature

microRNAs (23):
hsa-miR-34a-3p, hsa-miR-1185-2-3p, hsa-miR-342-5p, hsa-miR-101-3p, hsa-miR-144-5p, hsa-miR-128-1-5p, hsa-miR-410-3p, hsa-miR-200c-3p, hsa-miR-5701, hsa-miR-34c-5p, hsa-miR-34a-5p, hsa-miR-203a-3p, hsa-miR-181a-5p, hsa-miR-219a-5p, hsa-miR-145-5p, hsa-miR-543, hsa-miR-449a, hsa-miR-146a-5p, hsa-miR-199a-5p, hsa-miR-561-3p, hsa-miR-128-3p, hsa-miR-9-5p, hsa-miR-204-5p
